Organism: Homo sapiens
Source: Harmonizome dataset HMDB Metabolites of Enzymes
Set type: metabolite
Association: protein-metabolite associations by manual literature curation
Measurement: association by literature curation

Genes (34):
APOA1, APOA4, APOA5, APOB, APOC3, APOE, CD36, CEL, CES1, CETP, CPT1A, CPT1B, CPT2, DGAT1, DGAT2, LIPA, LIPC, LIPE, LIPF, LIPG, LPL, MGLL, MOGAT1, MOGAT2, MOGAT3,
MTTP, P4HB, PLB1, PNLIP, PNLIPRP1, PNLIPRP2, PNPLA3, PNPLA4, SLC27A1

Gene list: TG(24:1(15Z)/15:0/20:2n6)
Link: http://www.hmdb.ca/metabolites/HMDB51936
